Organism: Caenorhabditis elegans
Source: WormEnrichr library GO Biological Process AutoRIF
Set type: genes linked to the term through PubMed papers that mention both

Genes (89):
lin-3, daf-14, amx-2, lin-15B, daf-8, let-60, dpy-22, gsk-3, pmk-1, mrp-1, cav-2, let-23, egl-17, egl-5, daf-18, daf-16, tpa-1, gap-1, egl-19, cbp-1, sir-2.1, cdt-2, cdt-1, set-4, cdk-1,
set-1, atf-6, lin-39, cki-2, hsp-90, pac-1, dpy-21, fem-3, olrn-1, lipl-4, glr-1, mbk-2, eat-4, mafr-1, egg-4, unc-2, akt-2, skn-1, daf-2, ckk-1, pkc-1, C25G6.3, ddb-1, bar-1, sax-1,
lin-1, ark-1, gld-2, F15E6.3, shc-1, unc-101, sli-1, swsn-4, age-1, rict-1, mpk-1, cki-1, gap-3, daf-7, gap-2, lin-15A, hlh-12, ccf-1, xbp-1, egg-5, daf-15, cav-1, ftt-2, lig-4, crh-1,
lin-45, lin-12, akt-1, lin-35, F37A4.5, cul-4, cmk-1, pha-4, sem-5, pek-1, rde-4, gld-1, sgk-1, sel-2

Gene list: negative regulation of kinase activity (GO:0033673)
